Organism: Mus musculus
Source: miEAA, Cellular miRNAome Highly expressed mature

microRNAs (14):
- mmu-miR-92a-3p
- mmu-miR-181a-5p
- mmu-miR-10b-5p
- mmu-miR-10a-5p
- mmu-miR-26a-5p
- mmu-miR-21a-5p
- mmu-miR-146a-5p
- mmu-miR-22-3p
- mmu-miR-148a-3p
- mmu-let-7c-5p
- mmu-let-7f-5p
- mmu-let-7i-5p
- mmu-miR-191-5p
- mmu-miR-30d-5p

microRNA set: Highly expressed in Melanocyte
